# TP63 (tumor protein p63) (part 5 of 5)

Organism: Homo sapiens
Source: UniBind robust binding sites
Method: ChIP-seq peaks with a well-placed motif match, within 1000 bases of a transcription start site; from most of the collection's experiments

Genes with a site, most supported first, continued:
MPST, TMPRSS6, ENSG00000235237, ELFN2, CDC42EP1, SH3BP1, ENSG00000285304, TRIOBP, ANKRD54, MIR658, EIF3L, ENSG00000278948, POLR2F-AS1, PICK1, AL031587.2, AL022322.1, AL022322.2, TPTEP2-CSNK1E, ENSG00000291015, DDX17, JOSD1, AL021707.6, AL021707.7, CBX6, CBX7,
PDGFB, LOC124905119, RPL3, SNORD43, SYNGR1, TAB1, ENSG00000261202, ADSL, ENSG00000284431, ENSG00000272834, MRTFA, ST13, XPNPEP3, EP300, MIR1281, L3MBTL2, MIR6889, RNU6-495P, ACO2, TOB2, ENSG00000289841, PHF5A, POLR3H, PMM1, MEI1,
SEPTIN3, WBP2NL, SLC25A5P1, NAGA, Z99716.2, SNORD13P1, RRP7A, POLDIP3, Z93241.1, RNU12, ENSG00000289517, RPS25P10, BIK, TTLL12, SCUBE1-AS1, PNPLA3, RTL6, LINC00207, PRR5, PRR5-ARHGAP8, Z82243.1, NUP50, NUP50-DT, SIRAL2, AL021391.1,
FBLN1, ATXN10, ENSG00000235159, ENSG00000289044, GTSE1, GTSE1-DT, TBC1D22A, LINC00898, AL031593.1, ALG12, CRELD2, BX539320.1, PIM3, TTLL8, MLC1, TUBGCP6, ENSG00000288871, MAPK12, MAPK11, PPP6R2, SBF1, ADM2, SCO2, TYMP, TRNT1,
ITPR1, ITPR1-DT, ENSG00000275981, LOC124906209, ENSG00000214041, JAGN1, CRELD1, PRRT3, AC022007.1, BRK1, ATP2B2, ENSG00000288969, TIMP4, TSEN2, CAND2, HDAC11, HDAC11-AS1, LINC00620, AC093496.1, FAM194C, AC090957.1, NR2C2, FGD5-AS1, CAPN7, COL6A4P1,
ENSG00000224728, DAZL, PLCL2, SATB1, ENSG00000228956, UBE2E1, ENSG00000223791, THRB, ENSG00000228791, TOP2B, MIR4442, NGLY1, LRRC3B, ENSG00000225386, EOMES, CMC1, AZI2, ZCWPW2, ENSG00000283563, TGFBR2, GADL1, STT3B, ENSG00000288926, CMTM7, DYNC1LI1,
POLE4P1, TRIM71, CLASP2, TRANK1, GOLGA4, GOLGA4-AS1, VILL, ACAA1, XYLB, ACVR2B-AS1, EXOG, RPL18AP7, GORASP1, TTC21A, SLC25A38, AC104850.2, ENSG00000223797, ZNF621, CTNNB1, ULK4, SEC22C, NKTR, HIGD1A, ENSG00000280571, SNRK,
ABHD5, AC006058.3, KIF15, EXOSC7, ZDHHC3, TMEM158, LARS2, LIMD1, LZTFL1, AC099782.2, XCR1, LRRC2, TMIE, PRSS43P, ENSG00000206549, ENSG00000226074, ENSG00000284672, CCDC12, NBEAL2, SETD2, ENSG00000227398, SCAP, SMARCC1, MIR1226, MAP4,
CDC25A, ZNF589, SHISA5, MIR711, TMEM89, MIR4793, CELSR3, ENSG00000228350, PRKAR2A, PRKAR2A-AS1, WDR6, DALRD3, IHO1, C3orf62, TCTA, DAG1, BSN, BSN-DT, ENSG00000235120, APEH, TRAIP, RN7SL217P, SLC38A3, HYAL2, TUSC2,
ENSG00000235058, RNA5SP131, CACNA2D2, HEMK1, DOCK3, MIR4787, MANF, ENSG00000288988, RBM15B, TEX264, LOC124906237, PARP3, PCBP4, ENSG00000272762, POC1A, PPM1M, WDR82, PHF7, BAP1, NISCH, NT5DC2, STIMATE, STIMATE-MUSTN1, SFMBT1, ENSG00000280417,
PRKCD, TKT, DCP1A, SELENOK, ENSG00000289063, WNT5A, WNT5A-AS1, ARHGEF3, AC097358.2, ENSG00000174840, AC092418.2, ARF4, ENSG00000272146, DENND6A, DENND6A-DT, SLMAP, ABHD6, CFAP20DC, ENSG00000243295, SNRPB2P1, AC093418.1, CEP15, CADPS, THOC7, ATXN7,
SCAANT1, PRICKLE2, PRICKLE2-DT, MAGI1, SLC25A26, LRIG1, KBTBD8, AC020655.1, TAFA4, EOGT, MIR1284, GPR27, ENSG00000285708, ENSG00000163602, PPP4R2, ROBO2, CGGBP1, ZNF654, ENSG00000234629, LINC00879, RCC2P5, CRYBG3, ENSG00000282527, AC026100.1, CPOX,
ST3GAL6, DCBLD2, COL8A1, TBC1D23, AC129803.1, TOMM70, LNP1, TMEM45A, ADGRG7, TFG, ZBTB11, ZBTB11-AS1, ALCAM, ENSG00000244652, LINC01990, BBX, MYH15, DPPA2, ENSG00000241257, NECTIN3, ENSG00000242242, AC117509.1, C3orf52, SLC35A5, ATG3,
GTPBP8, AC074044.1, SIDT1, ENSG00000239453, NAA50, ZDHHC23, AC128687.2, AC092468.1, ENSG00000242816, GSK3B, GSK3B-DT, STXBP5L, AC072026.2, PARP15, PARP14, SLC49A4, SEMA5B, ITGB5, HEG1, ENSG00000241439, SLC41A3-AS1, ALDH1L1, ALDH1L1-AS2, LOC124909426, ZXDC,
TXNRD3, PLXNA1, PRR23E, LINC01471, ENSG00000282975, MCM2, TPRA1, PODXL2, ENSG00000285600, KBTBD12, RNU2-37P, RUVBL1-AS1, JMJD4P1, HMCES, AC137695.3, EFCAB12, TMCC1-DT, BCL2L12P1, CPNE4, DNAJC13, NPHP3, NPHP3-AS1, NPHP3-ACAD11, CDV3, RAB6B,
AMOTL2, EPHB1, STAG1, STAG1-DT, NCK1, NCK1-DT, LINC01210, CLDN18, ENSG00000286396, DBR1, ZBTB38, RASA2, GK5, U2SURP, U2SURP-AS1, RPS17P10, PLOD2, HLTF, HPS3, RNF13, PFN2, TSC22D2, ENSG00000271711, MBNL1, MBNL1-AS1,
RAP2B, AC068985.1, PLCH1, AC104472.1, GMPS, TIPARP, LINC00886, SLC66A1LP, LXN, MFSD1, AC080013.5, B3GALNT1, SPTSSB, LINC01322, PDCD10, SERPINI1, ENSG00000206120, RPSAP33, TERC, Telomerase-vert, SEC62, FHL1P1, KMT5AP3, PHC3, SKIL,
EIF5A2, AC061708.1, GHSR, TNFSF10, ACTL6A, USP13, ENSG00000289435, SOX2, ENSG00000241098, MCCC1, YEATS2, MAP6D1, EEF1A1P8, VWA5B2, PSMD2, EIF4G1, EPHB3, VPS8, C3orf70, IGF2BP2, ETV5, DNAJB11, TBCCD1, SNORD2, AC112907.3,
ENSG00000228952, LPP, LPP-AS2, CCDC50, FGF12, PLAAT1, ATP13A4, ATP13A3, ENSG00000233058, FAM43A, PPP1R2, AC069213.1, ENSG00000289747, SDHAP1, DYNLT2B, TM4SF19-AS1, ENSG00000272741, ENSG00000232065, PIGX, CEP19, PAK2, SENP5, ENSG00000289446, NCBP2, NCBP2AS2,
MELTF-AS1, MELTF, ATP5ME, MYL5, PCGF3-AS1, TMEM175, GAK, DGKQ, IDUA, SLC26A1, FGFRL1, AC019103.1, SPON2, CTBP1, CTBP1-DT, AC078852.2, FAM53A, TACC3, TMEM129, FGFR3, LETM1, NSD2, NELFA, ASPNAT, MXD4,
AL645924.1, SH3BP2, ADD1, SLC75A1, MSANTD1, LINC01396, EVC2, EVC, ENSG00000288588, WFS1, ENSG00000286176, MAN2B2, MRFAP1, KIAA0232, TADA2B, CFAP184, GRPEL1, LOC389199, HTRA3, RNA5SP152, ENSG00000246095, LINC00504, CPEB2, FBXL5, BST1,
PFDN1P2, ENSG00000286280, AC108063.1, TAPT1, TAPT1-AS1, LAP3, FAM184B, LCORL, ENSG00000289201, DHX15, ZCCHC4, SLC34A2, RBPJ, STIM2, STIM2-AS1, PCDH7, ENSG00000286596, NWD2, PGM2, KLF3, ENSG00000231160, RFC1, UGDH, UGDH-AS1, UBE2K,
ENSG00000180610, LINC02265, APBB2, UCHL1, UCHL1-DT, LIMCH1, GABRB1, COMMD8, LOC107986277, ATP10D, CORIN, SLC10A4, OCIAD1-AS1, CWH43, DCUN1D4, SGCB, AC104066.4, ERVMER34-1, LOC107986281, LNX1, LNX1-AS2, CHIC2, ENSG00000287534, PDGFRA, KIT,
TMEM165, SRD5A3-AS1, CLOCK, ENSG00000272969, CEP135, EXOC1-AS1, AASDH, ENSG00000269921, PAICS, PPAT, ARL9, REST, IGFBP7, AC111197.1, ADGRL3, ENSG00000205682, UBA6, UBA6-DT, TMPRSS11A, UGT2B15, ENSG00000249735, ENSG00000251685, UGT2A1, UTP3, DCK,
ENSG00000249970, AREG, STBD1, ENSG00000289515, CCDC158, MIR548AH, CCNI, ENSG00000289496, LOC339966, CNOT6L, ANXA3, PRDM8, BMP3, RASGEF1B, HNRNPD, ENSG00000272677, ENOPH1, HNRNPDL, SLC66A2P2, SEC31A, THAP9, THAP9-AS1, ABRAXAS1, AFF1, PKD2,
AC131944.1, ENSG00000289034, HERC5, HERC3, TIGD2, ATOH1, ENSG00000249065, DNAJB14, DDIT4L, DDIT4L-AS1, ENSG00000246560, CISD2, AC004053.1, TBCK, AIMP1, ENSG00000286147, PAPSS1, CYP2U1, RPL34, RPL34-DT, ETNPPL, SEC24B, SEC24B-AS1, MCUB, GAR1,
GAR1-DT, ENSG00000288913, ELOVL6, RNU6-289P, AP1AR, ENSG00000260526, NEUROG2, ZGRF1, LARP7, CAMK2D, UGT8, PDE5A, MAD2L1, ENSG00000250938, PRDM5, TRPC3-AS1, ENSG00000237868, SPRY1, ANKRD50, MFSD8, ABHD18, LARP1B, PCDH10-DT, AC131956.1, ELF2,
NDUFC1, NAA15, ENSG00000145391, ENSG00000249661, RNF150, IL15, GAB1, FREM3, GUSBP5, OTUD4, SMAD1, TMEM184C, ENSG00000251298, NR3C2, ENSG00000287292, ENSG00000251482, DCLK2, ENSG00000248521, FHIP1A, FHIP1A-DT, RN7SL446P, TMEM154, TRIM2, ENSG00000288637, TMEM131L,
LRAT, PDGFC, ENSG00000250622, GLRB, TMEM144, ENSG00000249901, FNIP2, ENSG00000251123, NAF1, TRIM60, MSMO1, AC131094.1, SPCS3, SPCS3-AS1, ENSG00000289149, VEGFC, NEIL3, LINC01098, AC108169.1, DCTD, WWC2, WWC2-AS2, ING2, ING2-DT, LOC124900824,
STOX2, ENPP6, LINC02363, AC099343.2, ENSG00000271538, CASP3, PRIMPOL, ENSG00000286256, LINC02436, SNX25, CFAP97, ANKRD37, SORBS2-AS1, TRIML2, FAUP3, ENSG00000248925, SLC9A3-OT1, ZDHHC11, LOC124900931, TERLR1, TERT, NDUFS6, IRX4, LOC124901165, ENSG00000259603,
ENSG00000250529, ICE1, ICE1-DT, MED10, ENSG00000287031, NSUN2, SRD5A1, TENT4A, MTRR, FASTKD3, SEMA5A, SNHG18, MARCHF6, MARCHF6-DT, ROPN1L, ENSG00000250600, ANKRD33B, ENSG00000251196, DAP, DAP-DT, LOC100420683, ENSG00000251112, DNAH5, OTULINL, OTULIN,
OTULIN-DT, ANKH, ENSG00000272057, FBXL7, MARCHF11, ENSG00000250448, ZNF622, ENSG00000289112, LOC100533667, AC008825.1, ENSG00000259786, PDZD2, AC022447.7, ZFR, RAD1, DNAJC21, PRLR, NADK2, WDR70, ENSG00000248461, LIFR, LIFR-AS1, MIR3650, RICTOR, ENSG00000289196,
FYB1, PTGER4, ENSG00000289540, TTC33, LOC124900202, OXCT1, ENSG00000248668, RIMOC1, ENSG00000286656, ENSG00000289206, ANXA2R, ANXA2R-AS1, CCL28, ENSG00000248554, PAIP1, PELO-AS1, ITGA2, FST, SNX18, CDC20B, PLPP1, IL6ST, IL6ST-DT, SETD9, AC008937.1,
MIER3, PART1, ENSG00000273701, ENSG00000275634, ZSWIM6, ENSG00000288936, ENSG00000288643, ADAMTS6, TRIM23, TRAPPC13, SHLD3, NLN, SGTB, ERBIN, ENSG00000269961, CCNB1, AC010273.2, CENPH, ENSG00000280187, MAP1B, ENSG00000285804, TNPO1, TMEM171, ENSG00000251604, HEXB,
FAM169A, ENSG00000271714, HMGCR, AC008897.2, POC5, S100Z, TBCA, SCAMP1, SCAMP1-AS1, ARSB, JMY, TENT2, THBS4, KRT18P45, FAM151B, FAM151B-DT, MSH3, DHFR, XRCC4, TMEM167A, MIR4280HG, RASA1, CCNH, ENSG00000285190, RNU6-727P,
ENSG00000289184, LYSMD3, ADGRV1, AC123595.1, AC123595.2, ARRDC3-AS1, ARRDC3, NR2F1, MCTP1, SKIC3, AC008522.1, CHD1, LOC100289230, EFNA5, FBXL17, ENSG00000286503, PJA2, TSLP, CAMK4, REEP5, DCP2, TRIM36, PGGT1B, AC008494.3, CCDC112,
TICAM2, ENSG00000249249, COMMD10, ENSG00000271918, AC010267.1, PRR16, SRFBP1, SNX24, LMNB1, SLC12A2, SLC12A2-DT, SLC27A6, ISOC1, CDC42SE2, RAPGEF6, FNIP1, ENSG00000273217, ENSG00000279584, IL3, P4HA2, SLC22A4, KIF3A, SEPTIN8, SOWAHA, SHROOM1,
AFF4, AFF4-DT, ENSG00000250244, VDAC1, AC008608.2, TCF7, PPP2CA, MIR3661, ENSG00000270177, ENSG00000272772, C5orf24, PCBD2, ENSG00000279799, PITX1, AC008406.3, EPIST, ENSG00000164616, VTRNA2-1, Vault-3, SMAD5, ENSG00000274934, ENSG00000275646, ENSG00000277524, PKD2L2, FAM13B,
ENSG00000246323, WNT8A, BRD8, CDC23, REEP2, ENSG00000271196, EGR1, ENSG00000289267, ETF1, SIL1, ENSG00000280987, SNHG4, PAIP2, SLC23A1, SPATA24, DNAJC18, UBE2D2, CXXC5, NRG2, CYSTM1, AC008438.2, ANKHD1, ANKHD1-DT, EIF4EBP3, PCDHAC1,
PCDHB6, PCDHGA12, PCDHGC4, DIAPH1-AS1, DIAPH1, ENSG00000228737, ARAP3, ENSG00000289478, PCDH1, SPRY4, ENSG00000213488, ENSG00000248493, RBM27, RBM27-POU4F3, PPP2R2B, DPYSL3, HTR4, ABLIM3, PCYOX1L, RNU6-588P, PPARGC1B, SLC26A2, TIGD6, CSF1R, MYOZ3,
ENSG00000250309, RBM22, DCTN4, SMIM3, ZNF300P1, G3BP1, ATOX1, LOC100652758, GALNT10, LARP1, GEMIN5, KIF4B, CYFIP2, ENSG00000253653, LSM11, CLINT1, LOC345471, C1QTNF2, LOC102546299, RPS15P6, TENM2, PANK3, DOCK2, ENSG00000253858, RANBP17,
STK10, SH3PXD2B, DUSP1, ERGIC1, AC008429.3, RPL26L1, RPL26L1-AS1, CREBRF, STC2, C5orf47, SFXN1, ENSG00000270839, KIAA1191, RNF44, TSPAN17, UIMC1, MXD3, PRR7, ENSG00000246334, ENSG00000248996, DDX41, TMED9, RMND5B, NAXEP1, AC109479.3,
RUFY1, RUFY1-AS1, MGAT4B, TBC1D9B, FLT4, LINC00847, HEIH, ZFP62, ENSG00000249287, SNORD96A, ENSG00000233937, LINC03066, HUS1B, AL357054.4, FOXC1, SERPINB6, NQO2, NQO2-AS1, ENSG00000272277, TUBB2A, LINC02525, PSMG4, SLC22A23, PXDC1, FAM50B,
PSMC1P11, CDYL-AS1, RPP40, LYRM4-AS1, FARS2-AS1, RREB1, HNRNPLP1, SLC35B3, ENSG00000285219, TFAP2A-AS2, AL138885.2, AL138885.3, GCM2, ENSG00000235051, HIVEP1, GFOD1, NOL7, ENSG00000261071, ENSG00000285639, AL353152.2, ENSG00000271888, JARID2, JARID2-AS1, ENSG00000286631, CAP2,
KIF13A, NHLRC1, LNC-LBCS, MBOAT1, ENSG00000227803, E2F3, ENSG00000289981, HDGFL1, ALDH5A1, KIAA0319, ENSG00000214975, ENSG00000217805, KATNBL1P5, LINC02980, H4C3, H2AC6, H2BC4, H1-4, ENSG00000291338, H4C8, ENSG00000289447, ENSG00000290055, LINC00240, ENSG00000287966, H2AC16,
ENSG00000270896, PPP1R11, TRIM40, TRIM10, ENSG00000236405, LINC02569, VWA7, MIR6721, HLA-DOB, BRD2, ZBTB9, ENSG00000274259, ITPR3, LEMD2, ENSG00000271362, PACSIN1, SNRPC, ANKS1A, TCP11, ZNF76, LHFPL5, SLC26A8, MAPK14, PANDAR, PIM1,
RNF8, CMTR1, ENSG00000204110, BTBD9, KCNK16, NFYA, OARD1, ADCY10P1, AL031778.1, TREM2, FOXP4-AS1, MDFI, TFEB, PGC, ENSG00000124593, FRS3, BYSL, MED20, ENSG00000288721, CCND3, TAF8, CNPY3, ENSG00000287825, GNMT, CUL7,
PTK7, ENSG00000245261, RPS2P28, ENSG00000226558, DLK2, MAD2L1BP, GTPBP2, EXOSC8P1, VEGFA, AL136131.3, TMEM63B, MRPL14, SUPT3H, RUNX2, CLIC5, EFHC1, PAQR8, ELOVL5, AL034374.1, GCLC, ENSG00000231441, KIAA1586, ZNF451, PTP4A1, AL135905.1,
LOC128125822, ENSG00000230910, LOC127898563, LMBRD1, AL160262.1, SMAP1, AL096709.1, LOC124901508, OGFRL1, RIMS1, KCNQ5, ENSG00000285844, KHDC3L, OOEP, OOEP-AS1, MTO1, ENSG00000217178, COL12A1, MYO6, ELOVL4, LOC124901351, BCKDHB, TPBG, DOP1A, ME1,
MRAP2, SYNCRIP, ENSG00000271793, LOC124901355, RNGTT, ENSG00000280277, ENSG00000289931, PM20D2, PM20D2-AS1, UBE2J1, CASP8AP2, ENSG00000287789, BACH2, ENSG00000260271, EPHA7, ENSG00000289081, FUT9, FUT9-DT, POU3F2, SIM1, LIN28B, LIN28B-AS1, ENSG00000290011, PREP, ENSG00000286084,
BEND3, PDSS2, SOBP, SEC63, ENSG00000272476, ENSG00000224987, MTHFD2P3, SNORA73, NR2E1, ENSG00000287044, FOXO3, Z95118.2, RNU6-653P, CEP57L1, SMPD2, PPIL6, MICAL1, ZBTB24, ZBTB24-DT, AMD1, FEM1AP3, LOC124901497, MARCKS, MROCKI, FAM162B,
DCBLD1, NUS1, ENSG00000289372, SLC35F1, MCM9, AL137009.1, MAN1A1, AL078600.1, HSF2, HEY2, HEY2-AS1, NCOA7, CENPW, SAMD3, TMEM200A, ENSG00000288977, LINC01013, MOXD1, SLC18B1, TCF21, TARID, SGK1, LINC01010, LINC03002, MIR3662,
MTFR2, MAP7-AS1, MAP3K5, HEBP2, ENSG00000215878, REPS1, TXLNB, AIG1, STX11, EPM2A, AL023806.1, RAB32, STXBP5, STXBP5-AS1, YAP1P1, ENSG00000273997, AL359382.2, ENSG00000236591, TAB2, GINM1, LATS1, LOC645967, PCMT1, LRP11, ENSG00000216906,
RAET1G, ULBP2, PPP1R14C, PLEKHG1, AL450344.3, MTHFD1L, AL356311.1, ENSG00000226193, FBXO5, AL080276.2, MTCO3P31, MTATP6P31, MTND3P20, ENSG00000242246, CNKSR3, LOC101928868, ENSG00000288520, LOC115308161, MIR4466, ZDHHC14, AL117344.2, EZR, EZR-AS1, LOC124901449, FNDC1,
FNDC1-AS1, SOD2, WTAP, MRPL18, TCP1, PNLDC1, AGPAT4, ENSG00000286805, QKI, ENSG00000270419, ENSG00000288648, SFT2D1, LOC100289495, MPC1, ENSG00000261420, ENSG00000291286, GPR31, ENSG00000216966, LINC01558, AFDN, ENSG00000229921, PHF10, AL354892.1, TBP, LOC105375115,
AC188617.2, PDGFA, PRKAR1B-AS1, PRKAR1B, GET4, COX19, AC073957.1, GPR146, ZFAND2A, ZFAND2A-DT, MICALL2, AC102953.2, MAFK, PSMG3, PSMG3-AS1, LOC105375303, SNX8, CHST12, LFNG, TTYH3, ENSG00000288792, CARD11, SDK1, SDK1-AS1, AC072054.1,
AC092428.1, AP5Z1, MIR4656, RNF216P1, ENSG00000188365, AC093620.1, AC092171.2, ACTB, FSCN1, FAM220A, SMIM10L3, INTS15, ZNF316, AC073343.2, LOC107986763, C1GALT1, MIOS, ENSG00000272894, COXFA4, AC007029.1, LOC124900237, ENSG00000270593, AGR3, AHR, LOC101927609,
ENSG00000283321, HDAC9, TWIST1, MACC1, GIRGL, SP4, ENSG00000290069, ENSG00000105889, KLHL7, ENSG00000230658, NUP42, MALSU1, IGF2BP3, NPY, GSDME, OSBPL3, SPMIP4, NFE2L3, LINC02981, LINC03095, ENSG00000286507, HOXA1, ENSG00000276528, HOXA4, HOXA6,
HOXA-AS3, MIR196B, HOXA10, ENSG00000278020, ENSG00000278592, AC004080.2, AC005013.1, CPVL, CHN2, AC004593.2, MTURN, LOC105375216, ZNRF2, CRHR2, ENSG00000250424, ADCYAP1R1, AVL9, RP9P, NT5C3A, BBS9, RP9, ENSG00000228015, HERPUD2, HERPUD2-AS1, LINC03013,
SEPTIN7, SEPTIN7-DT, MARK2P13, EEPD1, AMPH, YAE1-DT, YAE1, ENSG00000106540, AC004837.3, RALA, AC004837.4, C7orf25, MRPS24, UBE2D4, MIR6837, MIR6838, POLM, AEBP1, MIR4649, GCK, ELK1P1, ADCY1, IGFBP3, HMGN1P19, LINC01447,
C7orf57, AC124014.1, FIGNL1, ENSG00000290114, ENSG00000228897, AC099681.2, MRPS17, SUMF2, NUPR2, ENSG00000233028, LOC650226, VN1R28P, SAPCD2P2, SAPCD2P4, BNIP3P11, EEF1DP4, LOC441239, ENSG00000289108, TPST1, STAG3L4, AUTS2, AC211476.2, GTF2IP4, SPDYE10, FKBP6,
TRIM50, STX1A, ENSG00000225969, ABHD11, CLDN4, LIMK1, EIF4H, AC211433.2, GTF2I, CASTOR2, RCC1L, HIP1, TMEM120A, SRRM3, HSPB1, YWHAG, LINC03009, FGL2, GSAP, ENSG00000273341, PTPN12, RSBN1L, APTR, PHTF2, TMEM60,
MAGI2, MAGI2-AS3, CD36, SEMA3E, RPL7P30, ELAPOR2, DMTF1, DMTF1-AS1, ABCB4, RUNDC3B, CFAP69, ENSG00000289836, GATAD1, TMBIM7P, AC000065.1, CDK6, CDK6-AS1, SGCE, PEG10, PON3, ENSG00000290101, DYNC1I1, SLC25A13, SDHAF3, TAC1,
ENSG00000284707, LMTK2, BHLHA15, BAIAP2L1, ENSG00000213455, NPTX2, TRRAP, AC004893.3, SMURF1, ARPC1A, ENSG00000284292, LOC105375421, PDAP1, BUD31, PTCD1, CPSF4, ZNF655, ENSG00000272647, TRIM4, ZNF3, MCM7, AP4M1, TRAPPC14, PPP1R35, PPP1R35-AS1,
AC092849.2, AGFG2, FBXO24, TFR2, GNB2, UFSP1, ACHE, RN7SKP54, VGF, PLOD3, ZNHIT1, FIS1, LNCPRESS1, COL26A1, CUX1, SH2B2, ENSG00000238324, FBXL13, ARMC10, DPY19L2P2, KMT2E, SYPL1, CTB-30L5.1, PRKAR2B, LAMB1,
LAMB4, NRCAM, PNPLA8, DNAJB9, THAP5, ENSG00000230192, DOCK4, ZNF277, ENSG00000223646, ENSG00000226962, ENSG00000004866, ST7-OT4, ST7-AS1, ENSG00000273596, ENSG00000277583, ENSG00000288635, ENSG00000213050, CTTNBP2, RNU1-29P, ING3, WNT16, FAM3C, CADPS2, WASL, WASL-DT,
POT1, GRM8, ZNF800, LRRC4, ENSG00000292309, LEP, ENSG00000242588, ENSG00000273270, CCDC136, STRIP2, KLHDC10, CEP41, MEST, KLF14, CYREN, AC083862.3, AC009542.1, STMP1, CHRM2, TRIM24, ATP6V0A4, TMEM213, UBN2, LUC7L2, FMC1,
FMC1-LUC7L2, AC083880.1, TBXAS1, HIPK2, KDM7A, KDM7A-DT, ENSG00000241661, SLC37A3, MKRN1, ENSG00000285904, MRPS33, AC245427.2, ZYX, FAM131B-AS2, TPK1, CUL1, AC005229.4, EZH2, PDIA4, ZNF783, ATP6V0E2, ATP6V0E2-AS1, ENSG00000188707, AC005586.2, RARRES2,
GIMAP6, GIMAP3P, KCNH2, ABCB8, CDK5, GBX1, MIR671, PRKAG2, ENSG00000239911, LINC01003, ACTR3B, ENSG00000289146, PAXIP1, PAXIP1-DT, INSIG1, INSIG1-DT, AC008060.2, RBM33, RBM33-DT, AC009403.2, MNX1, UBE3C, AC011899.3, ENSG00000285821, ESYT2,
AC004863.1, ENSG00000254104, FBXO25, TDRP, MYOM2, AGPAT5, ENSG00000249898, GS1-24F4.2, XKR5, PRAG1, SOX7, XKR6, TDH-AS1, ENSG00000227203, CTSB, ENSG00000284610, ENSG00000290829, ENSG00000253257, FGF20, ZDHHC2, ENSG00000289145, ADAM24P, MTUS1, MTUS1-DT, PCM1,
ENSG00000253384, ENSG00000271654, LPL, ATP6V1B2, GFRA2, NPM2, NUDT18, PHYHIP, ENSG00000254064, PPP3CC, SORBS3, C8orf58, CCAR2, ENTPD4, NKX3-1, DOCK5, MIR6876, KCTD9, AC009623.3, EBF2, PPP2R2A, DPYSL2, ADRA1A, ELP3, PNOC,
EXTL3, DUSP4, ENSG00000285601, AC084262.1, LOC101929470, SARAF, AC044849.1, LEPROTL1, ENSG00000289334, GTF2E2, GSR, PPP2CB, NRG1, LOC128092250, TTI2, SNORD13, LOC124900261, RPL10P18, AF279873.3, LOC124902062, ENSG00000254320, AC124067.2, AC124067.4, ZNF703, ERLIN2,
LOC102723701, RAB11FIP1, ADRB3, ENSG00000285880, EIF4EBP1, ASH2L, DDHD2, AC084024.4, NSD3, AC087623.2, FGFR1, TACC1, SFRP1, SNORD65B, GOLGA7, GINS4, GPAT4, ENSG00000253133, NKX6-3, ENSG00000289921, ANK1, KAT6A, AP3M2, AC103724.3, IKBKB,
IKBKB-DT, VDAC3, SMIM19, THAP1, ENSG00000286837, RNF170, HOOK3, MIR4469, FNTA, HGSNAT, ENSG00000253606, ENSG00000234713, CEBPD, UBE2V2, ALKAL1, RB1CC1, ENSG00000288818, NPBWR1, ATP6V1H, RGS20, TCEA1, ENSG00000274310, RNA5SP265, CHCHD7, PLAG1,
LOC101929488, FAM110B, SDCBP, TOX-DT, TOX, RAB2A, ENSG00000251396, AC068389.1, NKAIN3, ENSG00000285971, YTHDF3, ENSG00000270673, PDE7A, ENSG00000272192, MYBL1, SGK3, MCMDC2, ARFGEF1, ARFGEF1-DT, PRDM14, ENSG00000213003, NCOA2, ENSG00000287230, LACTB2, AC022858.1,
TERF1, RDH10, STAU2, JPH1, GDAP1, IL7, ENSG00000285744, HEY1, LOC124901966, MRPS28, TPD52, RPS5P5, RNU6-1213P, ZNF704, AC012533.1, IMPA1, RALYL, E2F5, AC011773.1, ENSG00000260493, PSKH2, ATP6V0D2, WWP1, WWP1-AS1, CPNE3,
RMDN1, RIPK2, PARAIL, ENSG00000275103, CIBAR1, CIBAR1-DT, PDP1, MIR378D2HG, MIR378D2, FSBP, VIRMA, VIRMA-DT, CCNE2, PLEKHF2, CFAP418, CFAP418-AS1, GDF6, SDC2, CPQ, AP002982.2, ENSG00000253639, RPS23P1, MATN2, STK3, RN7SKP85,
SPAG1, ANKRD46, SNX31, AP003469.3, ZNF706, AP001330.5, NCALD, KLF10, LOC101927245, AC025370.1, SLC25A32, DCAF13, DPYS, RPL17P32, OXR1, PKHD1L1, SYBU, ENSG00000248050, RNA5SP276, HAS2-AS1, SACK1A, ENSG00000253258, MIR4663, ZHX1, RNU6-875P,
ENSG00000237586, MIR6844, NSMCE2, WASHC5, LOC105375754, CASC11, ENSG00000278324, MIR1208, GSDMC, ENSG00000243402, LOC124902027, LOC124902026, ADCY8, PHF20L1, NDRG1, RPL32P20, ST3GAL1, ENSG00000261220, ENSG00000289050, KHDRBS3, AC040914.1, KCNK9, TRAPPC9, CHRAC1, AGO2,
ENSG00000280303, ENSG00000280035, TSNARE1, AC134682.1, LYNX1, LYNX1-SLURP2, AC083841.2, LY6D, CYP11B1, GSDMD, LOC100310756, EEF1D, SCRIB, MIR6845, AC234917.2, EPPK1, MIR661, GRINA, EXOSC4, AC109322.1, ENSG00000290230, CYC1, SHARPIN, MAF1, WDR97,
HGH1, TSSK5P, BOP1, AC233992.1, DGAT1, FBXL6, SLC52A2, CPSF1, MIR939, SLC39A4, MIR6893, ENSG00000232600, AC084125.1, KIFC2, TMEM276-ZFTRAF1, TMEM276, ENSG00000255182, SLC33A2, LRRC24, C8orf82, ARHGAP39, RPL8, MIR6850, ZNF7, ZNF250,
ZNF252P-AS1, ZNF252P, DOCK8, DOCK8-AS1, AL161725.2, DMRT1, VLDLR, CDC37L1, CDC37L1-DT, RCL1, JAK2, ENSG00000214190, PLGRKT, UHRF2, LINC02851, PTPRD-DT, TYRP1, RN7SL849P, NFIB, ZDHHC21, SNAPC3, PSIP1, BNC2, SAXO1, RRAGA,
DENND4C, MLLT3, ENSG00000235108, MIR31HG, AL157937.1, CAAP1, MOB3B, ENSG00000285103, CTAGE12P, ENSG00000287551, LINC01243, TOPORS, TZMP1, ENSG00000288684, AL589642.2, ENSG00000270542, AL356489.1, UBE2R2, ENSG00000239392, DNAI1, FAM219A, ARID3C, AL589645.1, DNAJB5, RUSC2,
TESK1, ENSG00000288586, TLN1, RECK, RNF38, MIR4540, AL512604.3, EBLN3P, GRHPR, POLR1E, FRMPD1, EXOSC3, DCAF10, SLC25A51, SHB, ENSG00000255872, FRG1HP, CNTNAP3C, ENSG00000184523, AL512625.2, PIP5K1B, ENTREP1, PTAR1, SMC5, ENSG00000268364,
ENSG00000289159, TRPM3, ABHD17B, C9orf85, GDA, ZFAND5, ENSG00000288865, TRPM6, PCSK5, VPS13A, VPS13A-AS1, GNAQ, TLE1, TLE1-DT, UBQLN1, UBQLN1-AS1, QNG1, MIR7-1, ISCA1, LINC02872, ENSG00000214888, ENSG00000290882, ENSG00000287750, SPIN1, LOC124902204,
LINC02843, AL390791.1, CKS2, GADD45G, ENSG00000285907, ENSG00000278382, AUH, NFIL3, ENSG00000290644, IARS1, BICD2, CARD19, LOC101927993, NINJ1, WNK2, AL583839.1, FAM120AOS, ENSG00000289031, BARX1, MIRLET7A1HG, FBP2, AL161729.2, ERCC6L2-AS1, ERCC6L2, ENSG00000225194,
SLC35D2, ZNF367, AL133477.2, PRXL2C, AL589843.1, ENSG00000233820, ZNF782, MIR1302-8, TMOD1, TRIM14, GALNT12, LOC124902229, ENSG00000277465, AL359710.1, NR4A3, TEX10, PPP3R2, SMC2, FSD1L, ENSG00000228366, ZNF462, RAD23B, ENSG00000226825, RPL31P43, AL358779.1,
CTNNAL1, EPB41L4B, ENSG00000213539, PALM2AKAP2, ECPAS, PTGR1, UGCG, SUSD1, ENSG00000225513, KIAA1958, ENSG00000230185, RNF183, HDHD3, COL27A1, MIR455, WHRN, TMEM268, TNC, PAPPA, CDK5RAP2, MEGF9, C5, CNTRL, STOM, LOC102723324,
LHX6, RBM18, MRRF, PTGS1, RC3H2, MIR600HG, STRBP, DENND1A, LHX2-AS1, LHX2, AC006450.2, ADGRD2, RN7SL302P, NR6A1, OLFML2A, WDR38, GOLGA1, ENSG00000229582, PBX3, LMX1B, LMX1B-DT, ZBTB43, RALGPS1, ANGPTL2, STXBP1,
PTRH1, TOR2A, SH2D3C, AL162586.2, CDK9, MIR3960, MIR2861, MIR4672, ST6GALNAC4, EEIG1, SLC25A25, NAIF1, PTGES2, PTGES2-DT, LCN2, GOLGA2, SWI5, SLC27A4, TMSB4XP4, MIR219B, MIR219A2, CERCAM, ODF2, ODF2-AS1, SPTAN1,
LOC101929270, DYNC2I2, SET, LRRC8A, KYAT1, SH3GLB2, IER5L, AL353803.4, C9orf50, ASB6, TOR1B, C9orf78, USP20, HMCN2, ENSG00000289933, RPL19P15, PRDM12, ABL1, LOC128092248, ENSG00000226987, PRRC2B, PRRT1B, NTNG2, SETX, BARHL1,
TSC1, GFI1B, MIR548AW, GBGT1, ENSG00000285245, ABO, MED22, RPL7A, SNORD24, SURF1, SURF2, MYMK, ADAMTSL2, FAM163B, VAV2, BRD3OS, LOC100130548, WDR5, ENSG00000273249, COL5A1, OLFM1, PPP1R26, MRPS2, PIERCE1, LINC01502,
KCNT1, CAMSAP1, ENSG00000238058, UBAC1, TMEM250, LHX3, QSOX2, CCDC187, CARD9, ENSG00000289701, INPP5E, C9orf163, NOTCH1, NALT1, MIR4674, SNHG7, LCN8, LCN15, ENSG00000272679, ENSG00000273066, PHPT1, ENSG00000288873, EDF1, TRAF2, MIR4479,
FBXW5, C8G, ENSG00000198454, CLIC3, LINC02908, ABCA2, ENSG00000279073, NPDC1, SAPCD2, UAP1L1, MAN1B1, MAN1B1-DT, DPP7, GRIN1, LRRC26, MIR3621, RNF229, RNF208, RNF224, STPG3, NELFB, TOR4A, BX255925.1, EXD3, NOXA1,
NSMF, PNPLA7, ZMYND19, EHMT1, ARRDC1-AS1, MT-ND1, MT-TL1, PLCXD1, ARSD, ARSF, MXRA5, PRKX, PNPLA4, TBL1X, WWC3, MID1, HCCS, HCCS-DT, MSL3, ENSG00000282840, GEMIN8, ZRSR2, AP1S2, ENSG00000289237, CTPS2,
TXLNG, RBBP7, CDKL5, ADGRG2, MAP7D2, EIF1AX, RPS6KA3, CNKSR2, LOC124905258, SMS, PRDX4, CXorf58, APOO, EIF2S3, POLA1, NR0B1, ENSG00000277876, MID1IP1, AF241728.2, ENSG00000289122, MPC1L, CXorf38, ENSG00000225238, CASK, TATDN2P1,
KDM6A, SLC9A7, JADE3, ENSG00000237623, ARAF, ENSG00000289890, ELK1, RBM3, AC115618.1, WDR13, SUV39H1, ERAS, ENSG00000279155, TFE3, PRAF2, MAGIX, SYP, PPP1R3F, ENSG00000286181, ENSG00000290184, KANTR, AL591212.1, AC233728.1, HSD17B10, PHF8,
WNK3, ENSG00000230105, SPIN4, AMER1, AL356317.2, NALF2, KIF4A, PDZD11, DLG3, DLG3-AS1, SNX12, NLGN3, GCNA, NHSL2, PIN4, CHIC1, MAP2K4P1, XIST, ENSG00000278039, ENSG00000203397, RLIM, MAGEE1, PGK1, TAF9B, GPR174,
POU3F4, ENSG00000279437, UBE2DNL, TRMT2B, BTK, RPL36A, RPL36A-HNRNPH2, ARMCX1, BEX1, TCEAL4, TCEAL3, H2BP9, TMSB15B, ENSG00000231728, ENSG00000288597, FAM199X, NCBP2L, MID2, PSMD10, ATG4A, ACSL4, ENSG00000289365, AMMECR1, PAK3, ENSG00000236080,
DOCK11, IL13RA1, LINC01285, CT47C1, PGRMC1, SOWAHD, RNF113A, NDUFA1, ENSG00000101883, NKAPP1, TMEM255A, LAMP2, AL359851.1, APLN, ENSG00000235189, RAB33A, ARHGAP36, RPL36AP54, PABIR3, PABIR2, RTL8C, SMIM10L2B, INTS6L, INTS6L-AS1, MMGT1,
FGF13, LOC645188, SLITRK2, L29074.1, TMEM185A, EOLA2, EOLA2-DT, MAMLD1, MTM1, MTMR1, VMA21, AF274853.1, PRRG3, FATE1, NSDHL, CETN2, ZNF185, PNMA5, PNMA6E, ZFP92, TREX2, HAUS7, ENSG00000224963, ENSG00000260081, CCNQ,
PNCK, ABCD1, ENSG00000232725, L1CAM, ARHGAP4, NAA10, HCFC1, TKTL1, TEX28, EMD, DNASE1L1, TAFAZZIN, GDI1, FAM3A, G6PD, FUNDC2, CMC4, BRCC3, LINC00278, ENSG00000233070, TMSB4Y, ENSG00000290853, NLGN4Y, BCORP1
